PMC3077819__F2
Homo sapiens, Harmonizome dataset PFOCR Pathway Figure Associations 2023

Widespread extracellular matrix (ECM) pathway silencing by DNA hypermethylation in colon cancer (Pathway Figure Optical Character Recognition, )

Study: PMC3077819
Link: https://pfocr.wikipathways.org/figures/PMC3077819__F2.html
Set type: pathway

Genes (21):
C3, C5, CD109, EVL, FBN2, FLNC, GPI, GPNMB, HAPLN1, IGFBP3, LAMA1, MMP3, NRCAM, NTNG1, PLAU, PLG, RET, SPARC, TIMP2, TIMP3, VTN
